Organism: Danio rerio
Source: FishEnrichr library Anatomy GeneRIF Predicted zscore
Set type: genes predicted for the term from their co-expression with genes already linked to it

Genes (30):
- ascl1a (achaete-scute family bHLH transcription factor 1a)
- bhlhe22 (basic helix-loop-helix family, member e22)
- cdon (cell adhesion associated, oncogene regulated)
- col4a6 (collagen, type IV, alpha 6)
- crabp2a (cellular retinoic acid binding protein 2, a)
- dla (deltaA)
- dmbx1a (diencephalon/mesencephalon homeobox 1a)
- dpysl3 (dihydropyrimidinase like 3)
- fabp7a (fatty acid binding protein 7, brain, a)
- fgfr2 (fibroblast growth factor receptor 2)
- ihhb (Indian hedgehog signaling molecule b)
- irx4a (iroquois homeobox 4a)
- lrp5 (low density lipoprotein receptor-related protein 5)
- meis1b (Meis homeobox 1 b)
- mkxa (mohawk homeobox a)
- notch3 (notch receptor 3)
- nr2e1 (nuclear receptor subfamily 2, group E, member 1)
- nr2f1a (nuclear receptor subfamily 2, group F, member 1a)
- nr4a2b (nuclear receptor subfamily 4, group A, member 2b)
- ntn1b (netrin 1b)
- otpb (orthopedia homeobox b)
- otx2b (orthodenticle homeobox 2b)
- pax6b (paired box 6b)
- pou3f2b (POU class 3 homeobox 2b)
- scube1 (signal peptide, CUB domain, EGF-like 1)
- slc6a5 (solute carrier family 6 member 5)
- sox9a (SRY-box transcription factor 9a)
- sparc (secreted protein, acidic, cysteine-rich (osteonectin))
- tet3 (tet methylcytosine dioxygenase 3)
- vsx1 (visual system homeobox 1 homolog, chx10-like)

Gene list: midbrain neural tube
